Organism: Mus musculus
Source: miEAA, miRTarBase mature

microRNAs (5):
mmu-miR-149-5p, mmu-miR-15a-5p, mmu-miR-223-3p, mmu-miR-30e-5p, mmu-miR-34b-5p

microRNA set: 1190002N15Rik
